Gene set: eosinophil fate commitment
Species: Homo sapiens
Database: Harmonizome dataset GO Biological Process Annotations 2025
Description: The process in which the developmental fate of a cell becomes restricted such that it will develop into a eosinophil cell. A eosinophil is any of the immature or mature forms of a granular leukocyte with a nucleus that usually has two lobes connected by one or more slender threads of chromatin, and cytoplasm containing coarse, round granules that are uniform in size and which can be stained by the dye eosin. (Gene Ontology, GO_0035854)
Link: http://amigo.geneontology.org/amigo/term/GO:0035854
Set type: biological process
Association: gene-biological process associations from curated gene annotations
Measurement: association by literature curation

Genes (2):
GATA2, GATA1
